Organism: Rattus norvegicus
Source: miEAA, NPInter mature

microRNAs (1):
rno-miR-33-5p

microRNA set: BMP3
